Relations of Homo sapiens PDS5A in curated interaction databases, through Pathway Commons

PDS5A interacts with ACSL5 (BioGRID) [PMID 31010829]; ACTB (BioGRID) [PMID 31010829]; ADAR (BioGRID) [PMID 31010829]; AKAP8 (BioGRID) [PMID 31010829]; AKTIP (IntAct/BioGRID) [PMID 17353931]; ALB (BioGRID) [PMID 31010829]; ANXA2 (BioGRID) [PMID 31010829]; APEX1 (BioGRID) [PMID 34079125]; APLNR (IntAct/BioGRID) [PMID 28514442, 33961781]; AR (BioGRID) [PMID 35785414]; ARHGAP26 (BioGRID) [PMID 31010829]; ARHGAP36 (IntAct/BioGRID) [PMID 32203420]; ARL4D (BioGRID) [PMID 35844135]; ASXL2 (BioGRID) [PMID 36180891]; ATP2A2 (BioGRID) [PMID 31010829]; AVPR2 (BioGRID) [PMID 33961781]; B3GNT8 (BioGRID) [PMID 33961781]; BAP1 (BioGRID) [PMID 35446349]; BCL2L1 (IntAct/BioGRID) [PMID 26186194, 28514442, 33961781]; BIRC3 (BioGRID) [PMID 30948266]; BOD1L1 (BioGRID) [PMID 31010829]; BRCA1 (BioGRID) [PMID 26831064]; BRD4 (BioGRID) [PMID 32416067]; BRF2 (IntAct) [PMID 17353931]; BSG (IntAct/BioGRID) [PMID 26186194, 28514442, 33961781].
PDS5A interacts with BTAF1 (BioGRID) [PMID 31010829]; BTNL9 (BioGRID) [PMID 33961781]; C19orf38 (BioGRID) [PMID 33961781]; C3orf18 (BioGRID) [PMID 33961781]; C5AR1 (BioGRID) [PMID 33961781]; C9orf78 (BioGRID) [PMID 35241646]; CBX3 (BioGRID) [PMID 34079125]; CCDC175 (BioGRID) [PMID 31010829]; CCNB2 (IntAct/BioGRID) [PMID 26496610]; CD70 (IntAct/BioGRID) [PMID 28514442, 33961781]; CD80 (BioGRID) [PMID 33961781]; CD83 (IntAct/BioGRID) [PMID 28514442]; CDCA5 (IntAct/DIP/BioGRID/HPRD) [PMID 15837422, 17349791, 21111234, 23242214, 23901111, 26496610 and 1 more]; CENPA (BioGRID) [PMID 34079125]; CEP112 (BioGRID) [PMID 31010829]; CFTR (IntAct) [PMID 36012204]; CIC (BioGRID) [PMID 29844126]; CIT (BioGRID) [PMID 31586073]; CKAP5 (BioGRID) [PMID 31010829]; CLEC16A (BioGRID) [PMID 36538041]; CMKLR1 (BioGRID) [PMID 33961781]; COIL (BioGRID) [PMID 34079125]; COMTD1 (BioGRID) [PMID 33961781]; CSNK2A2 (BioGRID) [PMID 35271311]; CSNK2B (IntAct/BioGRID) [PMID 21900206].
PDS5A interacts with CUL3 (BioGRID) [PMID 35563538]; CXCR4 (BioGRID) [PMID 33961781]; CYB5B (BioGRID) [PMID 33961781]; DDRGK1 (BioGRID) [PMID 32807901]; DDX21 (BioGRID) [PMID 22939629]; DDX23 (BioGRID) [PMID 34079125]; DDX47 (BioGRID) [PMID 31010829]; DLK1 (BioGRID) [PMID 26186194, 33961781]; DNAJB6 (BioGRID) [PMID 33961781]; DUSP14 (HPRD) [PMID 17112726, 17113138, 17349791]; EED (BioGRID) [PMID 24457600]; EEF1A1 (BioGRID) [PMID 31010829]; EFNA4 (BioGRID) [PMID 33961781]; EFTUD2 (BioGRID) [PMID 28515276, 31010829]; EGFR (BioGRID) [PMID 24797263]; ESCO1 (BioGRID) [PMID 31010829]; ESR1 (IntAct/BioGRID) [PMID 31527615]; ESR2 (BioGRID) [PMID 29509190]; EZH2 (BioGRID) [PMID 24457600, 27634302]; F2RL1 (BioGRID) [PMID 33961781]; FAM234A (BioGRID) [PMID 33961781]; FANCD2 (BioGRID) [PMID 31180492]; FLNA (BioGRID) [PMID 31010829]; FLT3 (IntAct/BioGRID) [PMID 35384245]; FOXB1 (IntAct/BioGRID) [PMID 25609649].
PDS5A interacts with FOXE1 (IntAct/BioGRID) [PMID 25609649]; FOXG1 (IntAct/BioGRID) [PMID 25609649]; FOXH1 (IntAct/BioGRID) [PMID 25609649]; FOXI1 (IntAct/BioGRID) [PMID 25609649]; FOXI2 (IntAct/BioGRID) [PMID 25609649]; FOXL1 (IntAct/BioGRID) [PMID 25609649]; FOXL2 (IntAct/BioGRID) [PMID 25609649]; FOXQ1 (IntAct/BioGRID) [PMID 25609649]; FPR1 (BioGRID) [PMID 33961781]; FSCN1 (BioGRID) [PMID 31298480]; FXYD3 (BioGRID) [PMID 33961781]; FZR1 (BioGRID) [PMID 33306668]; G6PD (BioGRID) [PMID 35831314]; GCGR (BioGRID) [PMID 33961781]; GCN1 (BioGRID) [PMID 31010829]; GLE1 (IntAct) [PMID 32814053]; GPR17 (BioGRID) [PMID 33961781]; GPR182 (BioGRID) [PMID 33961781]; GPR45 (BioGRID) [PMID 33961781]; GSTK1 (IntAct) [PMID 17353931]; GTF3C3 (BioGRID) [PMID 31010829]; GYPA (BioGRID) [PMID 33961781]; GYPB (IntAct/BioGRID) [PMID 28514442, 33961781]; H1-2 (IntAct/BioGRID) [PMID 30021884]; H1-5 (IntAct/BioGRID) [PMID 30021884].
PDS5A interacts with H2BC10 (BioGRID) [PMID 34079125]; H2BC3 (BioGRID) [PMID 27248496]; H2BC4 (BioGRID) [PMID 34079125]; H2BC6 (BioGRID) [PMID 34079125]; H2BC7 (BioGRID) [PMID 34079125]; H2BC8 (BioGRID) [PMID 34079125]; H3-3A (BioGRID) [PMID 36089195]; H3-3B (BioGRID) [PMID 36089195]; H3C1 (IntAct/BioGRID) [PMID 29568061, 36089195]; H3C10 (IntAct/BioGRID) [PMID 29568061, 36089195]; H3C11 (IntAct/BioGRID) [PMID 29568061, 36089195]; H3C12 (IntAct/BioGRID) [PMID 29568061, 36089195]; H3C2 (IntAct/BioGRID) [PMID 29568061, 36089195]; H3C3 (IntAct/BioGRID) [PMID 29568061, 36089195]; H3C4 (IntAct/BioGRID) [PMID 29568061, 36089195]; H3C6 (IntAct/BioGRID) [PMID 29568061, 36089195]; H3C7 (IntAct/BioGRID) [PMID 29568061, 36089195]; H3C8 (IntAct/BioGRID) [PMID 29568061, 36089195]; H4C1 (BioGRID) [PMID 27248496, 30804502]; H4C11 (BioGRID) [PMID 27248496, 30804502]; H4C12 (BioGRID) [PMID 27248496, 30804502]; H4C13 (BioGRID) [PMID 27248496, 30804502]; H4C14 (BioGRID) [PMID 27248496, 30804502]; H4C15 (BioGRID) [PMID 27248496, 30804502]; H4C16 (BioGRID) [PMID 27248496, 30804502].
PDS5A interacts with H4C2 (BioGRID) [PMID 27248496, 30804502]; H4C3 (BioGRID) [PMID 27248496, 30804502]; H4C4 (BioGRID) [PMID 27248496, 30804502]; H4C5 (BioGRID) [PMID 27248496, 30804502]; H4C6 (BioGRID) [PMID 27248496, 30804502]; H4C8 (BioGRID) [PMID 27248496, 30804502]; H4C9 (BioGRID) [PMID 27248496, 30804502]; HASPIN (BioGRID) [PMID 28343969]; HCRTR2 (BioGRID) [PMID 33961781]; HCST (BioGRID) [PMID 33961781]; HDDC3 (BioGRID) [PMID 33961781]; HNRNPH1 (BioGRID) [PMID 31010829]; HNRNPK (BioGRID) [PMID 31010829]; HRAS (IntAct/BioGRID) [PMID 34591612]; HSPA8 (BioGRID) [PMID 31010829]; IMMP2L (IntAct/BioGRID) [PMID 31617661]; JUN (IntAct/BioGRID) [PMID 25609649]; KAT6A (BioGRID) [PMID 36180891]; KDM3B (BioGRID) [PMID 31010829]; KDM5A (BioGRID) [PMID 31010829]; LACTB (IntAct/BioGRID) [PMID 30021884]; LAMP3 (IntAct/BioGRID) [PMID 28514442, 33961781]; LLGL2 (BioGRID) [PMID 35831314]; LMBR1L (BioGRID) [PMID 31073040]; LPAR4 (IntAct/BioGRID) [PMID 28514442].
PDS5A interacts with LRRK2 (IntAct) [PMID 31046837]; LYPD3 (IntAct/BioGRID) [PMID 26186194, 28514442, 33961781]; MAP1LC3B (BioGRID) [PMID 33545068]; MARS1 (BioGRID) [PMID 35831314]; MAS1 (IntAct/BioGRID) [PMID 28514442, 33961781]; MATR3 (BioGRID) [PMID 31010829]; MAVS (IntAct/BioGRID) [PMID 21903422]; MDFI (IntAct/BioGRID) [PMID 32296183]; MDM2 (BioGRID) [PMID 24124579]; MDN1 (BioGRID) [PMID 31010829]; MEOX2 (BioGRID) [PMID 32296183]; MFSD4A (BioGRID) [PMID 33961781]; MGA (BioGRID) [PMID 31010829]; MKI67 (BioGRID) [PMID 31010829]; MOB3C (BioGRID) [PMID 37536630]; MRPL42 (BioGRID) [PMID 33961781]; MYC (IntAct/BioGRID) [PMID 17353931, 29467282]; MYO1B (BioGRID) [PMID 31010829]; NAT10 (BioGRID) [PMID 31010829]; NFATC1 (IntAct/BioGRID) [PMID 25609649]; NFIX (IntAct/BioGRID) [PMID 35140242]; NOTCH1 (IntAct/BioGRID) [PMID 23022380]; NPTN (BioGRID) [PMID 33961781]; NRP1 (BioGRID) [PMID 33961781]; NSMCE2 (BioGRID) [PMID 22751501].
PDS5A interacts with NT5E (IntAct/BioGRID) [PMID 26186194, 28514442, 33961781]; NTRK1 (BioGRID) [PMID 25921289]; NUDC (BioGRID) [PMID 35831314]; NUMA1 (HPRD) [PMID 11590136]; OGT (BioGRID) [PMID 31010829]; OPALIN (BioGRID) [PMID 33961781]; OTUD4 (BioGRID) [PMID 31010829]; OTULIN (BioGRID) [PMID 36398858]; P2RY6 (IntAct/BioGRID) [PMID 30833792]; PAK4 (IntAct) [PMID 29100370]; PARP1 (BioGRID) [PMID 34079125, 35013556]; PDCD11 (BioGRID) [PMID 31010829]; PDS5B (DIP/BioGRID/HPRD) [PMID 17112726, 17113138, 17349791, 23242214, 26344197, 33961781 and 1 more]; PICK1 (IntAct/BioGRID) [PMID 32296183]; PLD3 (BioGRID) [PMID 35007762]; PLEKHA4 (BioGRID) [PMID 31091453]; PML (BioGRID) [PMID 34795231]; POLR1G (BioGRID) [PMID 34079125]; PPIB (BioGRID) [PMID 31010829]; PRC1 (BioGRID) [PMID 31586073]; PRKDC (BioGRID) [PMID 31010829]; PRPF31 (BioGRID) [PMID 31010829]; PRPF6 (BioGRID) [PMID 31010829]; PSMD1 (BioGRID) [PMID 31010829]; PSMD2 (BioGRID) [PMID 31010829].
PDS5A interacts with PTP4A3 (IntAct) [PMID 17353931]; PWP2 (BioGRID) [PMID 31010829]; RAD18 (BioGRID) [PMID 27377895]; RAD21 (IntAct/DIP/BioGRID/HPRD) [PMID 11590136, 15855230, 17112726, 17113138, 17349791, 22145905 and 5 more]; RBM10 (BioGRID) [PMID 31010829]; RBM15 (BioGRID) [PMID 31010829]; RBM5 (BioGRID) [PMID 31010829]; RBM6 (BioGRID) [PMID 31010829]; RFC1 (BioGRID) [PMID 26344197]; RIF1 (BioGRID) [PMID 31010829]; RNF123 (BioGRID) [PMID 29676528]; RNF4 (BioGRID) [PMID 29180619]; RP2 (IntAct/BioGRID) [PMID 26186194, 28514442, 33961781]; RPA1 (BioGRID) [PMID 24332808]; RPA2 (BioGRID) [PMID 24332808]; RPA3 (BioGRID) [PMID 24332808]; RPL35A (BioGRID) [PMID 33961781]; RRP1B (IntAct) [PMID 20926688]; SART1 (BioGRID) [PMID 31010829]; SCARNA22 (BioGRID) [PMID 22751105]; SCN2B (IntAct/BioGRID) [PMID 26186194, 28514442, 33961781]; SF3B1 (BioGRID) [PMID 31010829]; SF3B3 (BioGRID) [PMID 31010829]; SGO1 (IntAct/DIP/BioGRID) [PMID 23242214]; SIGLECL1 (IntAct/BioGRID) [PMID 28514442, 33961781].
PDS5A interacts with SIRT6 (BioGRID) [PMID 24169447]; SIRT7 (BioGRID) [PMID 22586326]; SLC15A1 (IntAct/BioGRID) [PMID 28514442, 33961781]; SLC30A4 (IntAct/BioGRID) [PMID 26186194, 28514442, 33961781]; SLX4 (BioGRID) [PMID 37071664]; SMC1A (IntAct/DIP/BioGRID/HPRD) [PMID 11590136, 15855230, 17112726, 17113138, 17349791, 23242214 and 4 more]; SMC3 (IntAct/BioGRID/HPRD) [PMID 11590136, 15855230, 17113138, 17349791, 19906707, 21111234 and 2 more]; SNRNP200 (BioGRID) [PMID 31010829]; SPRED1 (IntAct) [PMID 32814053]; SRRM1 (BioGRID) [PMID 16159877]; STAG1 (IntAct/BioGRID/HPRD) [PMID 11076961, 11590136, 15855230, 17113138, 17349791, 31010829]; STAG2 (IntAct/BioGRID/HPRD) [PMID 11076961, 11590136, 15855230, 17112726, 17113138, 17349791 and 5 more]; STIP1 (BioGRID) [PMID 33239621]; SUMO2 (BioGRID) [PMID 32786267]; SUZ12 (BioGRID) [PMID 27634302]; SYT6 (BioGRID) [PMID 33961781]; TEAD2 (IntAct/BioGRID) [PMID 25609649]; TERF2IP (BioGRID) [PMID 34079125]; THRAP3 (BioGRID) [PMID 31010829]; TIPARP (BioGRID) [PMID 35439318]; TIRAP (IntAct/BioGRID) [PMID 21903422]; TMEM9 (BioGRID) [PMID 33961781]; TMPRSS11B (BioGRID) [PMID 34709727]; TNFSF13B (IntAct/BioGRID) [PMID 30833792]; TOP2B (BioGRID) [PMID 31010829].
PDS5A interacts with TPST2 (BioGRID) [PMID 33961781]; TPT1 (BioGRID) [PMID 28846114]; TRIM25 (BioGRID) [PMID 29117863]; TRIM28 (BioGRID) [PMID 29955894]; TRIM67 (BioGRID) [PMID 36215168]; TUBA1B (BioGRID) [PMID 31010829]; TUBA1C (BioGRID) [PMID 31010829]; TYROBP (BioGRID) [PMID 33961781]; UBC (BioGRID) [PMID 23314748]; UBE2K (IntAct/BioGRID) [PMID 26496610]; UNC93B1 (IntAct/BioGRID) [PMID 30833792]; USO1 (BioGRID) [PMID 31010829]; USP13 (BioGRID) [PMID 31010829, 33334891]; VAMP5 (BioGRID) [PMID 33961781]; VIPR2 (IntAct/BioGRID) [PMID 28514442, 33961781]; VIRMA (BioGRID) [PMID 29507755]; WAPL (IntAct/DIP/BioGRID) [PMID 17112726, 17113138, 20360068, 21111234, 23242214, 26496610 and 1 more]; WDR76 (BioGRID) [PMID 27248496]; WFDC5 (BioGRID) [PMID 17112726]; WIF1 (BioGRID) [PMID 33961781]; XPO1 (BioGRID) [PMID 31010829]; ZNF330 (BioGRID) [PMID 34079125]; ZNF654 (BioGRID) [PMID 31010829]; ZRANB1 (BioGRID) [PMID 33853758, 35944360].
PDS5A is in a complex with CDCA5 (CORUM) [PMID 15837422]; PDS5B (CORUM) [PMID 15837422]; RAD21 (CORUM) [PMID 15837422]; SMC1A (CORUM) [PMID 15837422]; SMC3 (CORUM) [PMID 15837422].